GO0042127 regulation of cell proliferation
Mus musculus, miEAA, miRWalk GO mature

microRNAs (66):
mmu-let-7b-5p, mmu-miR-101a-3p, mmu-miR-103-3p, mmu-miR-106b-5p, mmu-miR-122-5p, mmu-miR-124-3p, mmu-miR-125b-5p, mmu-miR-126a-3p, mmu-miR-126a-5p, mmu-miR-128-3p, mmu-miR-134-5p, mmu-miR-136-5p, mmu-miR-137-3p, mmu-miR-139-5p, mmu-miR-142a-3p, mmu-miR-145a-5p, mmu-miR-146a-5p, mmu-miR-148a-3p, mmu-miR-149-5p, mmu-miR-153-3p, mmu-miR-155-5p, mmu-miR-15a-5p, mmu-miR-16-5p, mmu-miR-17-5p, mmu-miR-181a-5p,
mmu-miR-18a-5p, mmu-miR-190a-5p, mmu-miR-195a-5p, mmu-miR-199a-3p, mmu-miR-199a-5p, mmu-miR-19b-3p, mmu-miR-1a-3p, mmu-miR-200a-3p, mmu-miR-20a-5p, mmu-miR-214-3p, mmu-miR-223-3p, mmu-miR-23b-3p, mmu-miR-24-3p, mmu-miR-26a-5p, mmu-miR-27b-3p, mmu-miR-297a-5p, mmu-miR-298-5p, mmu-miR-301b-3p, mmu-miR-30a-5p, mmu-miR-30e-5p, mmu-miR-324-3p, mmu-miR-340-5p, mmu-miR-34a-5p, mmu-miR-34b-5p, mmu-miR-351-5p,
mmu-miR-362-5p, mmu-miR-363-3p, mmu-miR-370-3p, mmu-miR-425-5p, mmu-miR-433-3p, mmu-miR-449a-5p, mmu-miR-466h-5p, mmu-mir-483, mmu-miR-486a-5p, mmu-miR-503-5p, mmu-miR-541-5p, mmu-miR-758-3p, mmu-miR-7b-5p, mmu-miR-9-5p, mmu-miR-93-5p, mmu-miR-96-5p
